Herpesvirus ubiquitin-specific protease (HAUSP)
Therapeutic Target Database, preclinical target

Gene: USP7
Synonyms: Ubiquitin-specific-processing protease 7; Ubiquitin thioesterase 7; Ubiquitin carboxyl-terminal hydrolase 7; Herpesvirus-associated ubiquitin-specific protease; Deubiquitinating enzyme 7
Class: Peptidase
EC number: EC 3.4.19.12
Function: Together with DAXX, prevents MDM2 self-ubiquitination and enhances the E3 ligase activity of MDM2 towards p53/TP53, thereby promoting p53/TP53 ubiquitination and proteasomal degradation. Deubiquitinates p53/TP53, preventing degradation of p53/TP53, and enhances p53/TP53-dependent transcription regulation, cell growth repression and apoptosis. Deubiquitinates p53/TP53 and MDM2 and strongly stabilizes p53/TP53 even in the presence of excess MDM2, and also induces p53/TP53-dependent cell growth repression and apoptosis. Deubiquitination of FOXO4 in presence of hydrogen peroxide is not dependent on p53/TP53 and inhibits FOXO4-induced transcriptional activity. In association with DAXX, is involved in the deubiquitination and translocation of PTEN from the nucleus to the cytoplasm, both processes that are counteracted by PML. Deubiquitinates KMT2E/MLL5 preventing KMT2E/MLL5 proteasomal-mediated degradation. Involved in cell proliferation during early embryonic development. Involved in transcription-coupled nucleotide excision repair (TC-NER) in response to UV damage: recruited to DNA damage sites following interaction with KIAA1530/UVSSA and promotes deubiquitination of ERCC6, preventing UV-induced degradation of ERCC6. Involved in maintenance of DNA methylation via its interaction with UHRF1 and DNMT1: acts by mediating deubiquitination of UHRF1 and DNMT1, preventing their degradation and promoting DNA methylation by DNMT1. Deubiquitinates alkylation repair enzyme ALKBH3. OTUD4 recruits USP7 and USP9X to stabilize ALKBH3, thereby promoting the repair of alkylated DNA lesions. Acts as a chromatin regulator via its association with the Polycomb group (PcG) multiprotein PRC1-like complex; may act by deubiquitinating components of the PRC1-like complex. Able to mediate deubiquitination of histone H2B; it is however unsure whether this activity takes place in vivo. Exhibits a preference towards 'Lys-48'-linked ubiquitin chains. Increases regulatory T-cells (Treg) suppressive capacity by deubiquitinating and stabilizing the transcription factor FOXP3 which is crucial for Treg cell function. Plays a role in the maintenance of the circadian clock periodicity via deubiquitination and stabilization of the CRY1 and CRY2 proteins. Deubiquitinates REST, thereby stabilizing REST and promoting the maintenance of neural progenitor cells. Hydrolase that deubiquitinates target proteins such as FOXO4, p53/TP53, MDM2, ERCC6, DNMT1, UHRF1, PTEN, KMT2E/MLL5 and DAXX.

Drugs by highest clinical status
Patented: PMID26077642-Compound-Vif2 (inhibitor); PMID26077642-Compound-Vif1 (inhibitor)
Preclinical: ADC-03; P22077; HBX19818; ADC-01; P5091
